Organism: Homo sapiens
Source: Enrichr library Jensen DISEASES
Set type: genes associated with a disease
Resource: http://diseases.jensenlab.org/

Genes (9):
- RRM2B (ribonucleotide reductase regulatory TP53 inducible subunit M2B)
- POLG (DNA polymerase gamma, catalytic subunit)
- MGME1 (mitochondrial genome maintenance exonuclease 1)
- POLG2 (DNA polymerase gamma 2, accessory subunit)
- DNA2 (DNA replication helicase/nuclease 2)
- SLC25A4 (solute carrier family 25 member 4)
- RNASEH1 (ribonuclease H1)
- TYMP (thymidine phosphorylase)
- TWNK (twinkle mtDNA helicase)

Gene set: Chronic progressive external ophthalmoplegia
